POU2F1 (POU class 2 homeobox 1)
Homo sapiens, ChEA3 tissue library, liver

Content: genes co-expressed with the factor in samples of this tissue

Co-expressed genes (300):
TRIM33 CHD7 TNRC6B ARID2 SETD2 NIPBL MGA LCLAT1 ALMS1 VPS13B LCOR USP34 RICTOR BIRC6 MMS22L PCM1 KMT2C VPS13C ANKRD17 BOD1L1 ATAD2B MED13L RAPGEF6 CLASP2 ZNF37BP
KDM3B PHF3 DDHD1 LRBA BPTF ZNF445 NF1 KMT2A PRR14L SHPRH REV3L BRWD3 BDP1 ZBTB37 FRYL ZNF407 PSMD10P1 PHIP CEP192 TPR ZNF460 AFG2A FER ARID1B SMAD2
TIGD1 RIF1 INTU MED13 DYRK1A USP37 ATRX KANSL1 TAS2R30 ASH1L NSD1 MTR DICER1 EP300 KDM5A RC3H1 ZNF207 UBR5 SCAF8 CNOT1 RANBP2 ANAPC1 PHC3 CLASP1 RNF169
CHD1 RBM28 UBN2 ASXL2 MSH6 GIGYF2 MDM4 DMXL1 FNIP1 NUP153 CCDC144BP BLTP1 AFF1 TTC21B HNRNPA1P54 ANKRD36 PIKFYVE ZNF236 PRRC2C ZNF850 PDS5A FANCD2 ZNF451 MBD5 MDN1
CHD9 DCAF16 XRCC2 VPS13D CBX5 KAT6A RPRD2 HSPD1P11 APOL4 CCDC88A HECTD4 NDUFA3P2 NOPCHAP1 ZNF562 CEP295 SMCHD1 NCOA3 MLLT10 MYCBP2 TBCK TET3 CREBBP POMK ZNF37A RP11-631M6.3
ZKSCAN8 TMEM182 PCF11 KNTC1 ZNF507 RP11-767L7.1 ZNF8 AL023806.1 SPG11 ANKHD1 GOLGB1 CHD6 DDX6 ZNF264 KNOP1P2 SPEN RP4-814D15.1 ATF7IP SON BRIP1 USP24 ZNF519 PRMT1P1 AGO2 TAS2R64P
TNKS HERC1 ZNF292 SBNO1 AC005042.2 PSME4 LNPEP AGO3 HELLS TAS2R13 ATM HIPK1 INO80D ZNF678 SFT2D2 BCL11A BRWD1 DDX18P5 VPS13A SETX TET2 PPIP5K2 RYKP1 SLF2 AC010240.2
BRAF TAF1 ZNF621 CEP68 BRCA2 RGPD8 TYRO3P ZSCAN30 GAB1 CYB5R5 SMG1P4 FAM228B UNC80 CEP97 AP3B2 RBM12B RP11-397P13.6 LPP APC WNK1 RREB1 ZNF233 NKTR SMARCC1 ZNF609
CCDC144A SP1 FUBP1 KAT7 PUM2 ARGFXP2 LATS1 MPHOSPH9 ZFC3H1 UTRN ZNF471 TAS2R18P AHCTF1 TOP2B ZNF551 USP49 STK33 AQR FGF13 RP11-455G16.1 PEAK1 XPO4 RP11-420A21.1 GPATCH2L NCOR1
MCM8 USP32 USP9X BAZ1B SREK1 TCF20 SCAF11 AC079807.3 FRK FCF1P5 TRIM45 TCEANC2 WDFY3 KIAA0825 TAS2R50 RP11-1174L13.2 HELB RP11-188C12.2 CEP350 DPPA4 TRIP12 PBRM1 ATXN3 PRP4K RLIM
RP11-216N14.7 NCOA2 ZNF736 ATXN2 CNTRL MTRNR2L8 BRD10 HLA-DQA1 ZNF527 STARD9 PDS5B RPAP2 TRA2B UBR1 WDR43 ZGRF1 ARFGEF1 ZBED6 RP5-1041C10.3 SENP5 CSPG4P12 INTS6 ATXN7 ADNP ZNF43
CHD4 TFDP2 LRRTM2 JARID2 OMG TAS2R19 EPC2 ARF1P2 ADGB ICE2 PCDHA4 TTF2 DENND4A KIAA1328 AC019070.1 RFX7 TBC1D32 ZNF354B QSER1 SZT2 AC092881.1 KPNA5 ST8SIA1 NSD2 SMG1P3
